Organism: Homo sapiens
Source: Enrichr library Virus-Host PPI P-HIPSTer 2020
Set type: human proteins that interact, or are predicted to interact, with a virus or viral protein
Resource: http://phipster.org/

Genes (20):
- APP (amyloid beta precursor protein)
- B2M (beta-2-microglobulin)
- CD46 (CD46 molecule)
- CD55 (CD55 molecule (Cromer blood group))
- CSMD3 (CUB and Sushi multiple domains 3)
- CSNK2A1 (casein kinase 2 alpha 1)
- ELAVL1 (ELAV like RNA binding protein 1)
- FN1 (fibronectin 1)
- GRB2 (growth factor receptor bound protein 2)
- ITGA4 (integrin subunit alpha 4)
- NPM1 (nucleophosmin 1)
- SELP (selectin P)
- SRC (SRC proto-oncogene, non-receptor tyrosine kinase)
- STAT1 (signal transducer and activator of transcription 1)
- SVEP1 (sushi, von Willebrand factor type A, EGF and pentraxin domain containing 1)
- YWHAB (tyrosine 3-monooxygenase/tryptophan 5-monooxygenase activation protein beta)
- YWHAE (tyrosine 3-monooxygenase/tryptophan 5-monooxygenase activation protein epsilon)
- YWHAG (tyrosine 3-monooxygenase/tryptophan 5-monooxygenase activation protein gamma)
- YWHAQ (tyrosine 3-monooxygenase/tryptophan 5-monooxygenase activation protein theta)
- YWHAZ (tyrosine 3-monooxygenase/tryptophan 5-monooxygenase activation protein zeta)

Set: Human rhinovirus A45 1B
